Aminoaciduria
Homo sapiens, Human Phenotype Ontology gene annotations

An increased concentration of an amino acid in the urine.

Identifier: HP:0003355
Synonyms: High urine amino acid levels; Hyperaminoaciduria; Increased levels of animo acids in urine
Parent terms: is a Abnormal urine amino acid level
Child terms with annotated genes: Generalized aminoaciduria (15); Transient aminoaciduria (1); Increased urine proteinogenic amino acid derivative level (12); Increased urinary non-proteinogenic amino acid level (38); Increased proteinogenic amino acid level in urine (47)

Genes with this phenotype in their diseases (66):
- ASL (argininosuccinate lyase): Argininosuccinic aciduria (ORPHA:23, very frequent); argininosuccinic aciduria (OMIM:207900)
- ATP7B (ATPase copper transporting beta): Wilson disease (ORPHA:905, occasional); Wilson disease (OMIM:277900)
- ATPAF2 (ATP synthase mitochondrial F1 complex assembly factor 2): mitochondrial complex V (ATP synthase) deficiency, nuclear type 1 (OMIM:604273, 1/1)
- BCS1L (BCS1 ubiquinol-cytochrome c reductase complex chaperone): GRACILE syndrome (OMIM:603358, 20/20); mitochondrial complex III deficiency nuclear type 1 (OMIM:124000, 1/2)
- CASR (calcium sensing receptor): Neonatal severe primary hyperparathyroidism (ORPHA:417, very frequent); neonatal severe primary hyperparathyroidism (OMIM:239200)
- CLCN5 (Cl-/H+ antiporter 5): low molecular weight proteinuria with hypercalciuric nephrocalcinosis (OMIM:308990); Dent disease type 1 (OMIM:300009)
- COA8 (cytochrome c oxidase assembly factor 8): Non-progressive predominantly posterior cavitating leukoencephalopathy with peripheral neuropathy (ORPHA:436271, frequent)
- COX10 (cytochrome c oxidase assembly factor heme A:farnesyltransferase COX10): mitochondrial complex IV deficiency, nuclear type 1 (OMIM:220110)
- COX15 (cytochrome c oxidase assembly factor COX15): mitochondrial complex IV deficiency, nuclear type 1 (OMIM:220110)
- COX6B1 (cytochrome c oxidase subunit 6B1): mitochondrial complex IV deficiency, nuclear type 1 (OMIM:220110)
- CPS1 (carbamoyl-phosphate synthase 1): Carbamoyl-phosphate synthetase 1 deficiency (ORPHA:147, very frequent)
- CTNS (cystinosin, lysosomal cystine transporter): nephropathic cystinosis (OMIM:219800, 1/1); Infantile nephropathic cystinosis (ORPHA:411629, very frequent); Juvenile nephropathic cystinosis (ORPHA:411634, frequent)
- DDB2 (damage specific DNA binding protein 2): Xeroderma pigmentosum (ORPHA:910, occasional)
- EHHADH (enoyl-CoA hydratase and 3-hydroxyacyl CoA dehydrogenase): Fanconi renotubular syndrome 3 (OMIM:615605)
- ERCC2 (ERCC excision repair 2, TFIIH core complex helicase subunit): Xeroderma pigmentosum (ORPHA:910, occasional)
- ERCC3 (ERCC excision repair 3, TFIIH core complex helicase subunit): Xeroderma pigmentosum (ORPHA:910, occasional)
- ERCC4 (ERCC excision repair 4, endonuclease catalytic subunit): Xeroderma pigmentosum (ORPHA:910, occasional)
- ERCC5 (ERCC excision repair 5, endonuclease): Xeroderma pigmentosum (ORPHA:910, occasional)
- FARS2 (phenylalanyl-tRNA synthetase 2, mitochondrial): combined oxidative phosphorylation defect type 14 (OMIM:614946, occasional)
- FASTKD2 (FASTK mitochondrial RNA regulator 2): mitochondrial complex IV deficiency, nuclear type 1 (OMIM:220110)
- FDXR (ferredoxin reductase): multiple mitochondrial dysfunctions syndrome 9B (OMIM:620887, 1/1)
- FH (fumarate hydratase): fumaric aciduria (OMIM:606812)
- FOCAD (focadhesin): liver disease, severe congenital (OMIM:619991, 1/14)
- FTCD (formimidoyltransferase cyclodeaminase): formiminoglutamic aciduria (OMIM:229100)
- GALE (UDP-galactose-4-epimerase): galactose epimerase deficiency (OMIM:230350)
- GALT (galactose-1-phosphate uridylyltransferase): classic galactosemia (OMIM:230400)
- GATM (glycine amidinotransferase): Fanconi renotubular syndrome 1 (OMIM:134600, 28/28)
- GCLC (glutamate-cysteine ligase catalytic subunit): Glutamate-cysteine ligase deficiency (ORPHA:33574, very frequent)
- GEMIN4 (gem nuclear organelle associated protein 4): neurodevelopmental disorder with microcephaly, cataracts, and renal abnormalities (OMIM:617913, 1/3)
- GLYCTK (glycerate kinase): D-glyceric aciduria (OMIM:220120)
- HGD (homogentisate 1,2-dioxygenase): Alkaptonuria (ORPHA:56, very frequent)
- HIBCH (3-hydroxyisobutyryl-CoA hydrolase): 3-hydroxyisobutyryl-CoA hydrolase deficiency (OMIM:250620)
- HNF4A (hepatocyte nuclear factor 4 alpha): Fanconi renotubular syndrome 4 with maturity-onset diabetes of the young (OMIM:616026)
- MARS1 (methionyl-tRNA synthetase 1): severe early-onset pulmonary alveolar proteinosis due to MARS deficiency (OMIM:615486, 1/1)
- MT-TN (mitochondrially encoded tRNA asparagine): mitochondrial complex IV deficiency, nuclear type 1 (OMIM:220110)
- MT-TS1 (mitochondrially encoded tRNA serine 1 (UCN)): mitochondrial complex IV deficiency, nuclear type 1 (OMIM:220110)
- NAGA (alpha-N-acetylgalactosaminidase): alpha-N-acetylgalactosaminidase deficiency type 2 (OMIM:609242)
- NDUFAF6 (NADH:ubiquinone oxidoreductase complex assembly factor 6): Fanconi renotubular syndrome 5 (OMIM:618913)
- NEU1 (neuraminidase 1): Sialidosis type 1 (ORPHA:812, very frequent)
- NFS1 (NFS1 cysteine desulfurase): combined oxidative phosphorylation deficiency 52 (OMIM:619386, 2/2)
- OAT (ornithine aminotransferase): Gyrate atrophy of choroid and retina (ORPHA:414, frequent)
- OCRL (OCRL inositol polyphosphate-5-phosphatase): Dent disease type 2 (OMIM:300555, 2/5); oculocerebrorenal syndrome (OMIM:309000); Oculocerebrorenal syndrome of Lowe (ORPHA:534, very frequent)
- OTC (ornithine transcarbamylase): Ornithine transcarbamylase deficiency (ORPHA:664, very frequent)
- PET100 (PET100 cytochrome c oxidase chaperone): mitochondrial complex IV deficiency, nuclear type 12 (OMIM:619055, 1/1)
- PEX1 (peroxisomal biogenesis factor 1): peroxisome biogenesis disorder 1A (Zellweger) (OMIM:214100)
- PEX5 (peroxisomal biogenesis factor 5): peroxisome biogenesis disorder 2A (Zellweger) (OMIM:214110)
- RFC4 (replication factor C subunit 4): Morimoto-Ryu-Malicdan neuromuscular syndrome (OMIM:621010, 1/1)
- RRM2B (ribonucleotide reductase regulatory TP53 inducible subunit M2B): mitochondrial DNA depletion syndrome 8a (OMIM:612075)
- SCO1 (synthesis of cytochrome C oxidase 1): mitochondrial complex IV deficiency, nuclear type 1 (OMIM:220110)
- SCO2 (synthesis of cytochrome C oxidase 2): mitochondrial complex IV deficiency, nuclear type 1 (OMIM:220110)
- SLC19A2 (solute carrier family 19 member 2): thiamine-responsive megaloblastic anemia syndrome (OMIM:249270)
- SLC1A1 (solute carrier family 1 member 1): dicarboxylic aminoaciduria (OMIM:222730)
- SLC35A1 (solute carrier family 35 member A1): SLC35A1-congenital disorder of glycosylation (OMIM:603585)
- SLC7A7 (solute carrier family 7 member 7): lysinuric protein intolerance (OMIM:222700)
- SPINK5 (serine peptidase inhibitor Kazal type 5): Netherton syndrome (OMIM:256500, 1/1); Netherton syndrome (ORPHA:634, very rare)
- SUCLA2 (succinate-CoA ligase ADP-forming subunit beta): mitochondrial DNA depletion syndrome, encephalomyopathic form with methylmalonic aciduria (OMIM:612073); Mitochondrial DNA depletion syndrome, encephalomyopathic form with methylmalonic aciduria (ORPHA:1933, very frequent)
- SURF1 (SURF1 cytochrome c oxidase assembly factor): mitochondrial complex IV deficiency, nuclear type 1 (OMIM:220110)
- TACO1 (translational activator of cytochrome c oxidase I): mitochondrial complex IV deficiency, nuclear type 1 (OMIM:220110)
- TK2 (thymidine kinase 2): mitochondrial DNA depletion syndrome, myopathic form (OMIM:609560)
- TRNT1 (tRNA nucleotidyl transferase 1): congenital sideroblastic anemia-B-cell immunodeficiency-periodic fever-developmental delay syndrome (OMIM:616084, 7/9)
- TRPV6 (transient receptor potential cation channel subfamily V member 6): Neonatal severe primary hyperparathyroidism (ORPHA:417, very frequent)
- UMPS (uridine monophosphate synthetase): Hereditary orotic aciduria (ORPHA:30, very frequent)
- VIPAS39 (VPS33B interacting protein, apical-basolateral polarity regulator, spe-39 homolog): arthrogryposis, renal dysfunction, and cholestasis 2 (OMIM:613404, 1/1)
- VPS33B (VPS33B late endosome and lysosome associated): arthrogryposis, renal dysfunction, and cholestasis 1 (OMIM:208085, 62/62)
- XPA (XPA, DNA damage recognition and repair factor): Xeroderma pigmentosum (ORPHA:910, occasional)
- XPC (XPC complex subunit, DNA damage recognition and repair factor): Xeroderma pigmentosum (ORPHA:910, occasional)

Genes in whose patients this phenotype was looked for and not seen (1):
- SLC35C1 (solute carrier family 35 member C1): leukocyte adhesion deficiency type II (OMIM:266265, 0/2)

Further genes annotated to more specific terms (83):
AASS, ABAT, ABCD4, ACADM, ACAT1, AGXT2, ALDH4A1, ALDH5A1, ALDH6A1, ALDOB, ARG1, ASPA, BOLA3, CAMKMT, CBS, CLTRN, CTH, CYP27B1, CYP2R1, DGUOK, DHTKD1, DMGDH, ETFA, ETFB, ETFDH,
FAH, GGT1, GLDC, GPHN, GSS, GUCY2D, HAL, HCFC1, HPD, IARS2, IBA57, IVD, KYNU, LETM1, LIPT1, LMBRD1, MCCC2, MMACHC, MMADHC, MOCS1, MOCS2, MOCS3, MTHFR, MTR, MTRR,
NADK2, NFU1, NGLY1, OPLAH, PAH, PCCA, PCCB, PHYKPL, PLOD2, PPM1B, PRDX1, PREPL, PRODH, PTH1R, SARDH, SLC13A3, SLC25A13, SLC25A15, SLC2A2, SLC34A1, SLC36A2, SLC3A1, SLC6A18, SLC6A19, SLC6A20,
SLC7A9, SUOX, TAT, TDO2, TNFRSF11A, TNFRSF11B, UPB1, UQCRB
